Ehlers-Danlos syndrome spondylodysplastic type 1
Homo sapiens, Rat Genome Database disease ontology annotations

An Ehlers-Danlos syndrome that is characterized by short stature, developmental anomalies of the forearm bones and elbow, and bowing of extremities, in addition to the classic stigmata of Ehlers-Danlos syndrome, including joint laxity, skin hyperextensibility, and poor wound healing and that has material basis in homozygous or compound heterozygous mutation in the B4GALT7 gene on chromosome 5q35.

Identifier: DOID:0080738
Synonyms: B4GALT7-related condition; defective biosynthesis of PDS; defective biosynthesis of proteodermatan sulfate; dermatan sulfate proteoglycan; EDSP1; EDSSLA
Parent terms: is a autosomal recessive disease; is a Ehlers-Danlos syndrome
Evidence codes: EXP inferred from experiment; IAGP association of genotype and phenotype

Genes annotated directly (2):
- B3GALT6 (beta-1,3-galactosyltransferase 6): EXP from CTD
- B4GALT7 (beta-1,4-galactosyltransferase 7): EXP from CTD; IAGP from ClinVar; IAGP from OMIM; 6 more
